# DNA geometric change

Organism: Xenopus laevis
Source: Gene Ontology annotations
Aspect: biological process
Evidence codes: IEA electronic annotation

The process in which a transformation is induced in the geometry of a DNA double helix, resulting in a change in twist, writhe, or both, but with no change in linking number. Includes the unwinding of double-stranded DNA by helicases.

Genes annotated directly (1):
- wrn.L (Werner syndrome, RecQ helicase-like L homeolog): acts upstream of or within, IEA

Identifier: GO:0032392
Parent terms: is a DNA conformation change
